Organism: Homo sapiens
Source: miEAA, miRWalk GO mature

microRNAs (5):
hsa-miR-7-5p, hsa-miR-92a-3p, hsa-miR-32-5p, hsa-miR-375-3p, hsa-miR-877-3p

microRNA set: GO0042133 neurotransmitter metabolic process
